# PMC2841319__F1

Organism: Homo sapiens
Source: Harmonizome dataset PFOCR Pathway Figure Associations 2023
Set type: pathway

Pathogenesis of kidney disease in systemic lupus erythematosus (Pathway Figure Optical Character Recognition, )

Genes (7):
SMAD3, SMAD2, PLG, PDGFB, SMAD4, EGR1, CD44

Study: PMC2841319
Link: https://pfocr.wikipathways.org/figures/PMC2841319__F1.html
